deoxyribonucleotide biosynthetic process
Macaca mulatta, Gene Ontology annotations

The chemical reactions and pathways resulting in the formation of a deoxyribonucleotide, a compound consisting of deoxyribonucleoside (a base linked to a deoxyribose sugar) esterified with a phosphate group at either the 3' or 5'-hydroxyl group of the sugar.

Identifier: GO:0009263
Synonyms: deoxyribonucleotide anabolism; deoxyribonucleotide biosynthesis; deoxyribonucleotide formation; deoxyribonucleotide synthesis
Parent terms: is a biosynthetic process; is a deoxyribonucleotide metabolic process
Aspect: biological process
Evidence codes: IBA biological aspect of ancestor; IEA electronic annotation

Genes annotated directly (3):
- RRM1 (ribonucleotide reductase catalytic subunit M1): involved in, IBA; IEA
- RRM2 (ribonucleotide reductase regulatory subunit M2): involved in, IEA; IBA
- RRM2B (ribonucleotide reductase regulatory TP53 inducible subunit M2B): involved in, IBA; IEA
